Gene set: abnormal myelination
Species: Mus musculus (genes given as human orthologs)
Database: Harmonizome dataset MPO Gene-Phenotype Associations
Description: Any anomaly in the process by which myelin sheaths are formed and maintained around neurons. (Human Phenotype Ontology, HP_0012447)
Link: http://www.informatics.jax.org/searches/Phat.cgi?id=MP:0000920
Set type: phenotype
Association: gene-phenotype associations from phenotyping studies of knockout mice
Measurement: association by various assays depending on phenotype

Genes (128):
ABCD1, ACTL6B, ADAM22, ADGRG6, AFG3L2, AIRE, ARSA, ASPA, ATP8A2, ATRN, BACE1, C3AR1, CACNA2D2, CADM3, CANX, CCR10, CD19, CD300LF, CD36, CD4, CD86, CD8A, CISD2, CLN6, CLN8,
CNTNAP1, COQ9, CP, CX3CR1, CXCL10, CXCR2, DDIT4, DST, EDARADD, EEF1A2, EGR2, EIF2B5, EPB41L3, ERBIN, FA2H, FAS, FASLG, FGA, FGD4, FIG4, FYN, GABBR1, GAL3ST1, GALC, GARS1,
GFAP, GJB1, GJC2, GJC3, GNPAT, GPR17, GRID2, HLA-A, HPN, HSPG2, IFNB1, IFNGR1, IGF1, IL1B, IL6ST, KCNJ10, KIF14, LAMA2, LAMA4, LAMC1, LARGE1, LGI4, LINGO1, LITAF, LMNA,
LPIN1, MAG, MAL, MAP1B, MBP, MGAT5B, MMP12, MMP9, MOBP, MPZ, MTMR2, NDRG1, NEFM, NKX6-2, NPC1, NRDC, NRG1, PDGFRA, PEX7, PITPNA, PLP1, PMP22, POU3F1, PPARD, PRF1,
PRKAB1, PRX, PSAP, PTPN6, PTPRC, PTPRE, PTPRZ1, QKI, SCARB2, SCN8A, SCYL1, SH3TC2, SLC12A6, SLC17A5, SLC25A12, SPTBN4, STMN1, TENM4, TERT, TG, TLR2, TNFRSF21, TPP1, TYROBP, UGT8,
VPS54, ZNF24, ZNF365
